# steroid hormone biosynthetic process

Organism: Canis lupus familiaris
Source: Gene Ontology annotations
Aspect: biological process
Evidence codes: IEA electronic annotation

The chemical reactions and pathways resulting in the formation of any steroid hormone, naturally occurring substances secreted by specialized cells that affects the metabolism or behavior of other cells possessing functional receptors for the hormone.

Genes annotated directly (2):
- CYP11A1 (cytochrome P450 family 11 subfamily A member 1): involved in, IEA
- STAR (steroidogenic acute regulatory protein): involved in, IEA

Further genes annotated to more specific terms (17):
HSD17B1, HSD17B8, HSD17B2, CYP21A2, SRD5A1, CYP11B1, HSD17B7, MED1, TSPO, CYP27B1, RDH8, CYP24A1, CYP19A1, CYP27C1, SRD5A2, HSD17B6, CYP27A1

Identifier: GO:0120178
Parent terms: is a steroid biosynthetic process
Child terms with annotated genes: C21-steroid hormone biosynthetic process (7); androgen biosynthetic process (4); estrogen biosynthetic process (7); glucocorticoid biosynthetic process (8); mineralocorticoid biosynthetic process (1)
